Phenotype: Impaired fasting glucose
Species: Homo sapiens
Database: Human Phenotype Ontology gene annotations
Description: Impaired fasting glucose (IFG) is indicated by a fasting plasma glucose above normal but below the diabetic range. Levels between 110 mg/dl (6.1 mmol/l) to 125 mg/dl (6.9 mmol/l) are diagnostic of IFG.
Identifier: HP:0025691
Parent terms: is a Hyperglycemia

Genes with this phenotype in their diseases (26):
- ARL6 (ARF like GTPase 6): Bardet-Biedl syndrome (ORPHA:110, frequent)
- BBIP1 (BBSome interacting protein 1): Bardet-Biedl syndrome (ORPHA:110, frequent)
- BBS1 (Bardet-Biedl syndrome 1): Bardet-Biedl syndrome (ORPHA:110, frequent)
- BBS10 (Bardet-Biedl syndrome 10): Bardet-Biedl syndrome (ORPHA:110, frequent)
- BBS12 (Bardet-Biedl syndrome 12): Bardet-Biedl syndrome (ORPHA:110, frequent)
- BBS2 (Bardet-Biedl syndrome 2): Bardet-Biedl syndrome (ORPHA:110, frequent)
- BBS4 (Bardet-Biedl syndrome 4): Bardet-Biedl syndrome (ORPHA:110, frequent)
- BBS5 (Bardet-Biedl syndrome 5): Bardet-Biedl syndrome (ORPHA:110, frequent)
- BBS7 (Bardet-Biedl syndrome 7): Bardet-Biedl syndrome (ORPHA:110, frequent)
- BBS9 (Bardet-Biedl syndrome 9): Bardet-Biedl syndrome (ORPHA:110, frequent)
- CEP19 (centrosomal protein 19): Bardet-Biedl syndrome (ORPHA:110, frequent)
- CEP290 (centrosomal protein 290): Bardet-Biedl syndrome (ORPHA:110, frequent)
- CFAP418 (cilia and flagella associated protein 418): Bardet-Biedl syndrome (ORPHA:110, frequent)
- IFT172 (intraflagellar transport 172): Bardet-Biedl syndrome (ORPHA:110, frequent)
- IFT27 (intraflagellar transport 27): Bardet-Biedl syndrome (ORPHA:110, frequent)
- IFT74 (intraflagellar transport 74): Bardet-Biedl syndrome (ORPHA:110, frequent)
- LZTFL1 (leucine zipper transcription factor like 1): Bardet-Biedl syndrome (ORPHA:110, frequent)
- MKKS (MKKS centrosomal shuttling protein): Bardet-Biedl syndrome (ORPHA:110, frequent)
- MKS1 (MKS transition zone complex subunit 1): Bardet-Biedl syndrome (ORPHA:110, frequent)
- NPHP1 (nephrocystin 1): Bardet-Biedl syndrome (ORPHA:110, frequent)
- SCAPER (S-phase cyclin A associated protein in the ER): Bardet-Biedl syndrome (ORPHA:110, frequent)
- SCLT1 (sodium channel and clathrin linker 1): Bardet-Biedl syndrome (ORPHA:110, frequent)
- SDCCAG8 (SHH signaling and ciliogenesis regulator SDCCAG8): Bardet-Biedl syndrome (ORPHA:110, frequent)
- TRIM32 (tripartite motif containing 32): Bardet-Biedl syndrome (ORPHA:110, frequent)
- TTC8 (tetratricopeptide repeat domain 8): Bardet-Biedl syndrome (ORPHA:110, frequent)
- WDPCP (WD repeat containing planar cell polarity effector): Bardet-Biedl syndrome (ORPHA:110, frequent)

Genes in whose patients this phenotype was looked for and not seen (1):
- INSR (insulin receptor): insulin-resistance syndrome type A (OMIM:610549, 0/1)
